aplithianine A
Homo sapiens, Probes & Drugs

Targets (9):
- CLK1 (CDC like kinase 1): biochemical pActivity 7.19
- CLK2 (CDC like kinase 2): biochemical pActivity 7.15
- LATS1 (large tumor suppressor kinase 1): biochemical pActivity 7.19
- LATS2 (large tumor suppressor kinase 2): biochemical pActivity 7.16
- PRKACA (protein kinase cAMP-activated catalytic subunit alpha): inhibitor; biochemical pActivity 7.08
- PRKCQ (protein kinase C theta): inhibitor; biochemical pActivity 7.44
- PRKG1 (protein kinase cGMP-dependent 1): inhibitor; biochemical pActivity 7.96
- PRKG2 (protein kinase cGMP-dependent 2): inhibitor; biochemical pActivity 7.47
- STK39 (serine/threonine kinase 39): inhibitor; biochemical pActivity 7.46
